Slc23a2
Mus musculus, miEAA, miRTarBase mature

microRNAs (6):
mmu-miR-26a-5p, mmu-miR-200a-3p, mmu-let-7b-5p, mmu-miR-181a-5p, mmu-miR-340-5p, mmu-miR-141-3p
